Organism: Caenorhabditis elegans
Source: Gene Ontology annotations
Aspect: molecular function
Evidence codes: IBA biological aspect of ancestor; IEA electronic annotation

Genes annotated directly (3):
- spl-1 (Sphingosine-1-phosphate lyase): enables, IEA; IBA
- spl-3: enables, IEA; IBA
- spl-2: enables, IEA; IBA

GO term: sphinganine-1-phosphate aldolase activity
Catalysis of the reaction: sphinganine 1-phosphate = phosphoethanolamine + palmitaldehyde.
Identifier: GO:0008117
Parent terms: is a aldehyde-lyase activity
